mirdametinib
Homo sapiens, Probes & Drugs

Targets (5):
- BRAF (B-Raf proto-oncogene, serine/threonine kinase): biochemical pActivity 8.22
- MAP2K1 (mitogen-activated protein kinase kinase 1): inhibitor; biochemical pActivity 8.15; cellular pActivity 7.85; drug target
- MAP2K2 (mitogen-activated protein kinase kinase 2): inhibitor; biochemical pActivity 7.98; cellular pActivity 7.85
- MAP2K5 (mitogen-activated protein kinase kinase 5): inhibitor; biochemical pActivity 5.69
- MAPK1 (mitogen-activated protein kinase 1): biochemical pActivity 7.6
